GO term: core TFIIH complex portion of holo TFIIH complex
Species: Bos taurus
Database: Gene Ontology annotations
Description: The core TFIIH complex when it is part of the general transcription factor TFIIH.
Identifier: GO:0000438
Synonyms: SSL2-core TFIIH complex portion of holo TFIIH complex
Parent terms: is a transcription factor TFIIH core complex; part of transcription factor TFIIH holo complex
Aspect: cellular component
Evidence codes: IBA biological aspect of ancestor; ISS sequence or structural similarity

Genes annotated directly (2):
- GTF2H2 (general transcription factor IIH, polypeptide 2, 44kDa): part of, ISS; IBA
- GTF2H3 (general transcription factor IIH subunit 3): part of, ISS
